# regulation of animal organ formation (GO:0003156)

Organism: Homo sapiens
Source: miEAA, GO Annotations indirect mature

microRNAs (100):
hsa-let-7a-2-3p, hsa-let-7c-3p, hsa-let-7g-3p, hsa-miR-103a-3p, hsa-miR-1236-3p, hsa-miR-1266-3p, hsa-miR-1285-3p, hsa-miR-1292-3p, hsa-miR-155-3p, hsa-miR-15a-5p, hsa-miR-16-5p, hsa-miR-181a-2-3p, hsa-miR-182-5p, hsa-miR-1827, hsa-miR-192-5p, hsa-miR-193a-5p, hsa-miR-196a-3p, hsa-miR-212-3p, hsa-miR-215-5p, hsa-miR-2276-5p, hsa-miR-302b-5p, hsa-miR-302d-5p, hsa-miR-3121-3p, hsa-miR-3148, hsa-miR-3156-3p,
hsa-miR-3187-5p, hsa-miR-335-5p, hsa-miR-340-3p, hsa-miR-3613-3p, hsa-miR-3685, hsa-miR-371a-5p, hsa-miR-371b-5p, hsa-miR-372-5p, hsa-miR-373-5p, hsa-miR-3929, hsa-miR-4252, hsa-miR-4301, hsa-miR-4445-3p, hsa-miR-4470, hsa-miR-4478, hsa-miR-4635, hsa-miR-4637, hsa-miR-4649-3p, hsa-miR-4722-5p, hsa-miR-4742-3p, hsa-miR-4755-3p, hsa-miR-4793-3p, hsa-miR-4796-3p, hsa-miR-485-5p, hsa-miR-489-3p,
hsa-miR-493-3p, hsa-miR-493-5p, hsa-miR-498-5p, hsa-miR-5003-5p, hsa-miR-5006-5p, hsa-miR-500b-3p, hsa-miR-508-5p, hsa-miR-5189-5p, hsa-miR-526b-5p, hsa-miR-532-3p, hsa-miR-548aa, hsa-miR-548al, hsa-miR-548ap-3p, hsa-miR-548as-3p, hsa-miR-548at-3p, hsa-miR-548ay-3p, hsa-miR-548az-5p, hsa-miR-548t-3p, hsa-miR-548t-5p, hsa-miR-578, hsa-miR-590-3p, hsa-miR-612, hsa-miR-6126, hsa-miR-616-5p, hsa-miR-642a-5p,
hsa-miR-6512-3p, hsa-miR-661, hsa-miR-665, hsa-miR-6720-5p, hsa-miR-6777-3p, hsa-miR-6808-5p, hsa-miR-6827-3p, hsa-miR-6849-3p, hsa-miR-6860, hsa-miR-6864-5p, hsa-miR-6882-5p, hsa-miR-6884-5p, hsa-miR-6892-3p, hsa-miR-6893-5p, hsa-miR-7152-5p, hsa-miR-7159-3p, hsa-miR-7160-5p, hsa-miR-766-3p, hsa-miR-7703, hsa-miR-8485, hsa-miR-877-3p, hsa-miR-885-3p, hsa-miR-891b, hsa-miR-939-3p, hsa-miR-940
